GO term: podocyte cell migration
Species: Rattus norvegicus
Database: Gene Ontology annotations
Description: The orderly movement of a podocyte from one site to another, often during the development of a multicellular organism or multicellular structure. A podocyte is a specialized kidney epithelial cell.
Identifier: GO:0090521
Synonyms: glomerular visceral epithelial cell migration
Parent terms: is a epithelial cell migration
Aspect: biological process
Evidence codes: IEA electronic annotation; ISO sequence orthology; ISS sequence or structural similarity

Genes annotated directly (4):
- Tesk1 (testis associated actin remodelling kinase 1): involved in, ISS; IEA; ISO
- Wdpcp (WD repeat containing planar cell polarity effector): acts upstream of or within, ISO
- Rock1 (Rho-associated coiled-coil containing protein kinase 1): involved in, ISS; ISO
- Kank2 (KN motif and ankyrin repeat domains 2): involved in, ISS; IEA; ISO

Genes annotated directly: involved in, ISO (4):
- Actn4 (actinin alpha 4)
- Anln (anillin, actin binding protein)
- Kank1 (KN motif and ankyrin repeat domains 1)
- Daam2 (dishevelled associated activator of morphogenesis 2)
